Organism: Rattus norvegicus
Source: Rat Genome Database disease ontology annotations
Evidence codes: ISO sequence orthology

Genes annotated directly (1):
- Calm1 (calmodulin 1): ISO from OMIM; ISO from ClinVar PMID:11569915

Disease: catecholaminergic polymorphic ventricular tachycardia 4
A catecholaminergic polymorphic ventricular tachycardia that is characterized by autosomal dominant inheritance and has material basis in heterozygous mutation in the CALM1 gene on chromosome 14q32.
Identifier: DOID:0060678
Synonyms: CPVT4; CVPT4
Parent terms: is a catecholaminergic polymorphic ventricular tachycardia
